# chemorepulsion of dopaminergic neuron axon

Organism: Bos taurus
Source: Gene Ontology annotations
Aspect: biological process
Evidence codes: IEA electronic annotation

The process in which a dopaminergic neuron growth cone is directed to a specific target site in response to a repulsive chemical cue.

Genes annotated directly (1):
- WNT5A (Wnt family member 5A): involved in, IEA

Identifier: GO:0036518
Synonyms: chemorepulsion of DA axon
Parent terms: is a chemorepulsion of axon; part of dopaminergic neuron axon guidance
